microRNA set: CCK
Species: Homo sapiens
Database: miEAA, NPInter mature

microRNAs (32):
hsa-miR-1236-3p, hsa-miR-1294, hsa-miR-130a-3p, hsa-miR-1324, hsa-miR-141-3p, hsa-miR-146a-3p, hsa-miR-146b-3p, hsa-miR-147a, hsa-miR-154-3p, hsa-miR-200a-3p, hsa-miR-200b-3p, hsa-miR-23a-3p, hsa-miR-23b-3p, hsa-miR-30b-3p, hsa-miR-3116, hsa-miR-3121-3p, hsa-miR-3192-5p, hsa-miR-335-3p, hsa-miR-369-3p, hsa-miR-4299, hsa-miR-4302, hsa-miR-485-3p, hsa-miR-487a-3p, hsa-miR-507, hsa-miR-557,
hsa-miR-570-3p, hsa-miR-574-3p, hsa-miR-580-3p, hsa-miR-589-3p, hsa-miR-595, hsa-miR-600, hsa-miR-655-3p
